Avitaminosis
Homo sapiens, Harmonizome dataset DisGeNET Gene-Disease Associations

Link: https://www.disgenet.org/browser/0/1/0/C0376286
Set type: disease
Association: gene-disease associations curated from genetic association studies
Measurement: genetic association by data aggregation from genome-wide association and other genetic association studies

Genes (16):
- IL17A (interleukin 17A)
- ADAM10 (ADAM metallopeptidase domain 10)
- PROC (protein C, inactivator of coagulation factors Va and VIIIa)
- MTRR (5-methyltetrahydrofolate-homocysteine methyltransferase reductase)
- LRP2 (LDL receptor related protein 2)
- MTHFR (methylenetetrahydrofolate reductase)
- PSEN1 (presenilin 1)
- TNF (tumor necrosis factor)
- JPH3 (junctophilin 3)
- PTPA (protein phosphatase 2 phosphatase activator)
- PARK7 (Parkinsonism associated deglycase)
- APOB (apolipoprotein B)
- SLC22A7 (solute carrier family 22 member 7)
- PTH (parathyroid hormone)
- PRL (prolactin)
- CRP (C-reactive protein)
